Organism: Homo sapiens
Source: CellMarker 2.0
Tissue: Undefined
Condition: normal

Marker genes (88):
- Adhesion molecules: company (PMID )
- Adhesion molecules LFA2: company (PMID )
- ANPEP (alanyl aminopeptidase, membrane): reported as CD13; company (PMID )
- BIRC5 (baculoviral IAP repeat containing 5): company (PMID )
- CBX4 (chromobox 4): experiment (PMID 32483223)
- CD167a: company (PMID )
- CD1D (CD1d molecule): company (PMID )
- CD24 (CD24 molecule): company (PMID )
- CD44 (CD44 molecule (IN blood group)): company (PMID )
- CD75: company (PMID )
- CDH1 (cadherin 1): reported as CD324; company (PMID ); experiment (PMID 31477929, 32483223, 32870263)
- CDSN (corneodesmosin): experiment (PMID 32483223)
- CEACAM1 (CEA cell adhesion molecule 1): company (PMID )
- Cytokeratin: company (PMID )
- DDR1 (discoidin domain receptor tyrosine kinase 1): reported as CD167; company (PMID )
- DSP (desmoplakin): experiment (PMID 31477929)
- E-cadherin: company (PMID )
- EGFR (epidermal growth factor receptor): experiment (PMID 32275204)
- EHF (ETS homologous factor): experiment (PMID 32483223)
- ELF3 (E74 like ETS transcription factor 3): experiment (PMID 32483223)
- EPCAM (epithelial cell adhesion molecule): experiment (PMID 32275204)
- Epithelial Sodium Channels alpha: company (PMID )
- Epithelial Sodium Channels beta: company (PMID )
- Epithelial Sodium Channels delta: company (PMID )
- Epithelial Sodium Channels gamma: company (PMID )
- ERBB2 (erb-b2 receptor tyrosine kinase 2): reported as HER2; experiment (PMID 32275204)
- ETFA (electron transfer flavoprotein subunit alpha): reported as EMA; company (PMID )
- F11R (F11 receptor): experiment (PMID 32483223)
- Fc part of the IgG: company (PMID )
- GRHL3 (grainyhead like transcription factor 3): experiment (PMID 32483223)
- HR (HR lysine demethylase and nuclear receptor corepressor): experiment (PMID 32483223)
- ICAM1 (intercellular adhesion molecule 1): company (PMID )
- IL1R1 (interleukin 1 receptor type 1): company (PMID )
- IL6R (interleukin 6 receptor): reported as CD126; company (PMID )
- IL6ST (interleukin 6 cytokine family signal transducer): reported as CD130; company (PMID )
- ITGA6 (integrin subunit alpha 6): reported as CD49f; company (PMID ); experiment (PMID 32483223)
- ITGAE (integrin subunit alpha E): reported as CD103; company (PMID )
- ITGB4 (integrin subunit beta 4): reported as CD104; company (PMID )
- Keratin-1: company (PMID )
- Keratin-10: company (PMID )
- Keratin-13: experiment (PMID 2465398)
- Keratin-14: company (PMID )
- Keratin-15: company (PMID )
- Keratin-16: company (PMID )
- Keratin-18: company (PMID )
- Keratin-19: experiment (PMID 2465398)
- Keratin-2: company (PMID )
- Keratin-3: company (PMID )
- Keratin-5: company (PMID )
- Keratin-6: company (PMID )
- Keratin-7: company (PMID )
- Keratin-8: company (PMID )
- KLF4 (KLF transcription factor 4): experiment (PMID 32483223)
- KLF5 (KLF transcription factor 5): experiment (PMID 32483223)
- KRT14 (keratin 14): experiment (PMID 32483223)
- KRT18 (keratin 18): experiment (PMID 32483223)
- KRT5 (keratin 5): experiment (PMID 32483223)
- KRT7 (keratin 7): experiment (PMID 34618691)
- KRT8 (keratin 8): experiment (PMID 32483223)
- LFA1: company (PMID )
- MHC class II: company (PMID )
- MUC1 (mucin 1, cell surface associated): reported as CD227; company (PMID )
- NGFR (nerve growth factor receptor): experiment (PMID 32483223)
- NOS2 (nitric oxide synthase 2): company (PMID )
- PAX6 (paired box 6): experiment (PMID 32483223)
- PLCG1 (phospholipase C gamma 1): experiment (PMID 32483223)
- PRDM1 (PR/SET domain 1): experiment (PMID 32483223)
- PROM1 (prominin 1): reported as CD133; company (PMID )
- Prostate specific antigen: company (PMID )
- PRSS8 (serine protease 8): experiment (PMID 32483223)
- RNF186 (ring finger protein 186): review (PMID 32883324)
- SCNNA1: review (PMID 32883324)
- SOX9 (SRY-box transcription factor 9): experiment (PMID 32483223)
- Surfactant protein A: company (PMID )
- Surfactant protein B: company (PMID )
- Surfactant protein C: company (PMID )
- Surfactant protein D: company (PMID )
- TGFBR2 (transforming growth factor beta receptor 2): experiment (PMID 32483223)
- THBD (thrombomodulin): reported as CD141; company (PMID )
- TP63 (tumor protein p63): experiment (PMID 32483223)
- VCAM1 (vascular cell adhesion molecule 1): reported as CD106; company (PMID )
- VDR (vitamin D receptor): experiment (PMID 32483223)
- VLA2: company (PMID )
- VLA3: company (PMID )
- VLA4: company (PMID )
- VLA5: company (PMID )
- VLA6: company (PMID )
- WNT7A (Wnt family member 7A): experiment (PMID 32483223)

Cell type: Epithelial cell, Undefined
Cell Ontology: CL:0000066
Papers: Epithelial cell markers and proliferating cells in odontogenic jaw cysts. The Journal of pathology 1988 (PMID 2465398) | A cellular census of human lungs identifies novel cell states in health and in asthma. Nature medicine 2019 (PMID 31209336) | A pooled single-cell genetic screen identifies regulatory checkpoints in the continuum of the epithelial-to-mesenchymal transition. Nature genetics 2019 (PMID 31477929) | Motion microscopy for label-free detection of circulating breast tumor cells. Biosensors & bioelectronics 2020 (PMID 32275204) | Machine learning uncovers cell identity regulator by histone code. Nature communications 2020 (PMID 32483223) | Inference and multiscale model of epithelial-to-mesenchymal transition via single-cell transcriptomic data. Nucleic acids research 2020 (PMID 32870263) | EPISCORE: cell type deconvolution of bulk tissue DNA methylomes from single-cell RNA-Seq data. Genome biology 2020 (PMID 32883324) | Human nasal wash RNA-Seq reveals distinct cell-specific innate immune responses in influenza versus SARS-CoV-2. JCI insight 2021 (PMID 34618691)
